Organism: Mus musculus
Source: TISSUES (Jensen lab), knowledge channel; confidence from 1 to 5
Aspect: BrendaTissueOBO

Genes annotated directly (1):
- Cox5b-ps (cytochrome c oxidase subunit 5B, pseudogene): confidence 4, UniProtKB-RC

Further genes annotated to more specific terms (19):
- Abcb10 (ATP-binding cassette, sub-family B member 10)
- Adam15 (ADAM metallopeptidase domain 15)
- Afg3l1 (AFG3-like AAA ATPase 1)
- Ate1 (arginyltransferase 1)
- Cnot9 (CCR4-NOT transcription complex, subunit 9)
- Ddx19a (DEAD box helicase 19a)
- Ddx3x (DEAD box helicase 3, X-linked)
- Ddx3y (DEAD box helicase 3, Y-linked)
- Dnmt1 (DNA methyltransferase 1)
- Eif2ak1 (eukaryotic translation initiation factor 2 alpha kinase 1)
- Epor (erythropoietin receptor)
- Gpsm1 (G-protein signalling modulator 1 (AGS3-like, C. elegans))
- Ik (IK cytokine)
- Kmt2c (lysine (K)-specific methyltransferase 2C)
- Ppox (protoporphyrinogen oxidase)
- Smarca5 (SNF2 related chromatin remodeling ATPase 5)
- Tfr2 (transferrin receptor 2)
- Tfrc (transferrin receptor)
- Zfpm1 (zinc finger protein, multitype 1)

Term: bone marrow cancer cell
Identifier: BTO:0000583
Child terms with annotated genes: erythroleukemia cell (16); myeloma cell (3)
